Set: blood vessel endothelial cell migration
Species: Homo sapiens
Database: Harmonizome dataset GO Biological Process Annotations 2015
Description: The orderly movement of an endothelial cell into the extracellular matrix in order to form new blood vessels during angiogenesis. (Gene Ontology, GO_0043534)
Link: http://amigo.geneontology.org/amigo/term/GO:0043534
Set type: biological process

Genes (25):
AMOT, APOA1, CRIPTO, EFNB2, EGR3, EMP2, EPHB4, FGF2, GPLD1, GPX1, GREM1, ID1, ITGB1, KDR, LEMD3, MYH9, NR4A1, NRP1, PTK2B, ROBO1, SCARB1, SLIT2, SOX18, SRF, VEGFA
